Organism: Mus musculus
Source: Mouse Genome Informatics, Mammalian Phenotype annotations of single-gene genotypes

Genes whose perturbation gives this phenotype (5):
- Col19a1 (collagen, type XIX, alpha 1): Col19a1<tm1Rmz>/Col19a1<tm1Rmz> PMID:15302855
- Hoxc4 (homeobox C4): Hoxc4<tm1Mrc>/Hoxc4<tm1Mrc> PMID:8660891
- Fendrr (Foxf1 adjacent non-coding developmental regulatory RNA): Fendrr<tm1Vlcg>/Fendrr<tm1Vlcg> PMID:24381249
- Gli2 (GLI-Kruppel family member GLI2): Gli2<tm1Alj>/Gli2<tm1Alj> PMID:9731531
- Lmna (lamin A): Lmna<tm2Stw>/Lmna<tm2Stw> PMID:12748643; Lmna<tm11Lgf>/Lmna<+> PMID:25652409

Phenotype: abnormal esophageal smooth muscle morphology
any structural anomaly of the nonstriated, involuntary muscle tissue lining the esophagus
Identifier: MP:0003159
Synonyms: abnormal oesophageal smooth muscle morphology
Parent terms: is a abnormal esophagus morphology; is a abnormal smooth muscle morphology
